# Lacrimo-auriculo-dento-digital syndrome

Organism: Homo sapiens
Source: Enrichr library Rare Diseases AutoRIF ARCHS4 Predictions
Set type: genes associated with a disease
Resource: https://amp.pharm.mssm.edu/geneshot/

Genes (200):
CACNA1A DSP CAPNS2 FLG2 CNNM2 LRRC37A HMGN1P14 SEMA6A GJA1 POU6F2 SERPINB13 PRRT2 PLEKHA5 MAP6 LRIG1 IGF2BP2 RALGPS1 GJD2 CNKSR2 ZBTB7C SALL2 CPEB1 RAB6C TCF7L1 INPP5F
PLK5 PGBD4 LIPH SEZ6L2 SLC22A17 NEUROD2 ARHGEF9 KAZN PTPRD GPR85 GNAO1 CACNG7 NECTIN1 RP11-38O23.4 LCNL1 CAMSAP3 NEO1 MAFF IRF6 MAGI1 DSC3 IRF2BPL ZNF302 AGAP1 MGARP
CLDN1 RP11-382A20.3 DSG1 THRB AFDN SLITRK5 SFRP1 WASF3 NFATC4 GPM6A LCE1C KPLCE EPB41L1 ZFTA NPM1P40 KCNJ2 KLF5 AADACL2 KRT77 KRTDAP ALDH7A1 BPIFC CHST6 CDKL5 KLLN
PERP PKP1 ARHGEF4 CLIP3 TENM4 FLG SV2A NDNF PCDH7 RPS3AP46 ZSCAN18 LMX1B GABBR2 CERS3 SLC4A11 BMPR1A EMX2 PLEKHG5 PRRG3 SINHCAFP3 DOC2B MYOC NLGN2 MEX3A RP11-93O17.2
SSBP3 VANGL2 MXRA7 RND2 GMFB PCDHB1 PDGFA CLCA2 NFASC C6orf132 FOXH1 ANKS1B CHST5 TEF NEGR1 SHOX AUTS2 PLEKHG4B WFDC5 PLA2R1 ANK3 BRINP1 CACHD1 PNMA8A KRT1
EFS RP5-1187M17.10 SPATA17 NEDD4L AJAP1 TDRP FGFR2 KRT15 COL8A2 ZNF462 GRHL3 COL4A3 KCTD1 GJB6 HNRNPA1P54 FAT2 DDR1 NYNRIN DPP6 SAG FBN3 EPN2 HTATSF1P1 TTC28 COL8A1
SLC60A2P1 DUOXA1 CAMTA1 CELF4 DAB2IP PPARA EGLN3 MAGI2 RGS12 RAB12 ZNF26 CTNNBIP1 ATAD3C TMEM178A CDHR1 DMKN SLITRK4 RIC3 PHLDB1 SDC3 TRIM29 SOX2 IRX2 MAPKBP1 KCNJ3
PLXNB1 ZNF423 RP4-569D19.5 SRGAP3 PTGDS DSG3 GTF2IP1 CDON TYRO3 OSBPL6 ITSN1 GAL3ST4 AHDC1 PARD6G NOTCH3 CPAMD8 NTNG1 CECR2 ZNF750 COL4A4 CELF5 RPS6KA6 PPIL6 DSC1 SRCIN1
